Compounds and their targets, DGIdb
Organism: Homo sapiens

CERTOPARIN SODIUM: F10 (TTD)
R-1663: F10 (TTD)
Lmw heparin: F10 (TTD)
GCC-4401: F10 (TTD)
GW-813893: F10 (TTD)
SR-123781A: F10 (TTD); F2 (TTD)
FONDAPARINUX: F10 (TTD); SERPINC1 (activator; ChEMBL, GuideToPharmacology, TEND, TdgClinicalTrial)
CS-3030: F10 (TTD, TdgClinicalTrial)
LY-517717: F10 (TTD, TdgClinicalTrial)
EP-217609: F10 (TTD, TdgClinicalTrial); F2 (TTD, TdgClinicalTrial)
IDRAPARINUX: F10 (TdgClinicalTrial)
IDRABIOTAPARINUX: F10 (TdgClinicalTrial)
RFIX: F10 (TdgClinicalTrial)
EP42675: F10 (TdgClinicalTrial); F2 (TdgClinicalTrial)
RECOMBINANT HUMAN THROMBIN: F10 (TdgClinicalTrial); F5 (TdgClinicalTrial); F8 (TdgClinicalTrial)
RECOMBINANT ANTIHEMOPHILIC FACTOR: F10 (TdgClinicalTrial); F9 (TdgClinicalTrial); VWF (TdgClinicalTrial)
NONACOG ALFA: F10 (TdgClinicalTrial); F9 (positive modulator; ChEMBL, TTD)
EMICIZUMAB: F10 (antibody, other/unknown; ChEMBL, GuideToPharmacology, TTD); F9 (antibody, other/unknown; ChEMBL, GuideToPharmacology, TTD)
BEMIPARIN: F10 (inhibitor; ChEMBL)
IDRABIOTAPARINUX SODIUM: F10 (inhibitor; ChEMBL)
TANEXABAN: F10 (inhibitor; ChEMBL)
IDRAPARINUX SODIUM: F10 (inhibitor; ChEMBL)
BETRIXABAN: F10 (inhibitor; ChEMBL, GuideToPharmacology, TTD, TdgClinicalTrial)
LETAXABAN: F10 (inhibitor; ChEMBL, TdgClinicalTrial)
DX-9065A: F10 (inhibitor; GuideToPharmacology)
JTV-803: F10 (inhibitor; GuideToPharmacology)
ZIFAXABAN: F10 (inhibitor; GuideToPharmacology)
ERIBAXABAN: F10 (inhibitor; GuideToPharmacology)
COAGULATION FACTOR X HUMAN: F10 (positive modulator; ChEMBL)
SULFATED PENTAGALLOYLGLUCOSIDE: F11 (DTC)
ISIS-FXIRX: F11 (TdgClinicalTrial)
ABELACIMAB: F11 (antibody, inhibitor; ChEMBL, GuideToPharmacology)
OSOCIMAB: F11 (antibody, negative modulator; ChEMBL, GuideToPharmacology)
MILVEXIAN: F11 (inhibitor; ChEMBL, GuideToPharmacology); KLKB1 (inhibitor; GuideToPharmacology); CTRC (inhibitor; GuideToPharmacology)
ALPHA-KETOTHIAZOLE ANALOGUE 36: F11 (inhibitor; GuideToPharmacology)
FXIA INHIBITOR 3F: F11 (inhibitor; GuideToPharmacology)
EP-7041: F11 (inhibitor; GuideToPharmacology, TTD)
BISMUTH SUBGALLATE: F12 (activator; ChEMBL)
METHYL 5-[(4-TERT-BUTYLBENZOYL)AMINO]-2H-1,2,4-TRIAZOLE-3-CARBOXYLATE: F12 (inhibitor; GuideToPharmacology)
photodynamic therapy: F13A1 (PharmGKB)
